# YAP1- and WWTR1 (TAZ)-stimulated gene expression

Organism: Rattus norvegicus
Source: Reactome, Enrichment Map gene sets
Note: members projected from human orthologs

Genes (8):
Yap1, Tead2, Tead3, Tbx5, Wwtr1, Tead1, Tead4, Kat2b

Identifier: 10186123
